transposable element silencing by mRNA destabilization
Rattus norvegicus, Gene Ontology annotations

A transposable element silencing mechanism in which mRNAs transcribed from transposons are targeted for degradation.

Identifier: GO:0141008
Synonyms: post-transcriptional retrotransposon silencing
Parent terms: is a transposable element silencing; is a mRNA destabilization
Aspect: biological process
Evidence codes: IEA electronic annotation; ISO sequence orthology

Genes annotated directly (5):
- Piwil4 (piwi-like RNA-mediated gene silencing 4): involved in, ISO
- Mov10 (Mov10 RNA helicase): involved in, IEA; ISO
- Tut4 (terminal uridylyl transferase 4): involved in, IEA; ISO
- Tut7 (terminal uridylyl transferase 7): involved in, ISO
- Piwil2 (piwi-like RNA-mediated gene silencing 2): involved in, ISO
